Mesothelial Neoplasms
Homo sapiens, Rat Genome Database disease ontology annotations

Neoplasms composed of tissue of the mesothelium, the layer of flat cells, derived from the mesoderm, which lines the body cavity of the embryo. In the adult it forms the simple squamous epithelium which covers all true serous membranes (peritoneum, pericardium, pleura). The concept does not refer to neoplasms located in these organs. (From Dorland, 27th ed)

Identifier: DOID:9002899
Synonyms: Mesothelial Neoplasm
Parent terms: is a Glandular and Epithelial Neoplasms
Child terms with annotated genes: Mesothelioma (384)
Further genes annotated only to more specific terms: 383
Evidence codes: EXP inferred from experiment

Genes annotated directly (1):
- MSLN (mesothelin): EXP from CTD PMID:20371980
